Organism: Rattus norvegicus
Source: miEAA, GO Annotations indirect mature

microRNAs (2):
rno-miR-151-5p, rno-miR-1-3p

microRNA set: negative regulation of protein glutathionylation (GO:0010734)
